Organism: Danio rerio
Source: Alliance of Genome Resources disease annotations
Evidence codes: IEA electronic annotation

Associated genes (1):
- jph2 (junctophilin 2): implicated via orthology, IEA based on JPH2 (Hsa)

Disease: dilated cardiomyopathy 2E
A dilated cardiomyopathy that is characterized by neonatal or early childhood onset of dilated cardiomyopathy, with rapid progression to cardiac failure and death unless patients undergo cardiac transplantation and that has material basis in homozygous or compound heterozygous mutation in the JPH2 gene on chromosome 20q13.
Identifier: DOID:0081161
Synonyms: CMD2E
Parent terms: is a autosomal recessive disease; is a dilated cardiomyopathy
